QUINIDINE
Homo sapiens, DGIdb

Targets (20):
- ABCB1 (ATP binding cassette subfamily B member 1): NCI, PharmGKB
- C18orf21: PharmGKB
- CYP1A2 (cytochrome P450 family 1 subfamily A member 2): DTC
- CYP2C19 (cytochrome P450 family 2 subfamily C member 19): DTC
- CYP2C9 (cytochrome P450 family 2 subfamily C member 9): DTC
- CYP2D6 (cytochrome P450 family 2 subfamily D member 6 (gene/pseudogene)): FDA, PharmGKB
- CYP3A4 (cytochrome P450 family 3 subfamily A member 4): DTC, PharmGKB
- CYP3A7 (cytochrome P450 family 3 subfamily A member 7): NCI
- KCNA5 (potassium voltage-gated channel subfamily A member 5): blocker; GuideToPharmacology
- KCNA7 (potassium voltage-gated channel subfamily A member 7): blocker; GuideToPharmacology
- KCNE1 (potassium voltage-gated channel subfamily E regulatory subunit 1): PharmGKB
- KCNH1 (potassium voltage-gated channel subfamily H member 1): blocker; GuideToPharmacology
- KCNH2 (potassium voltage-gated channel subfamily H member 2): DTC, PharmGKB
- KCNH5 (potassium voltage-gated channel subfamily H member 5): blocker; GuideToPharmacology
- KCNK16 (potassium two pore domain channel subfamily K member 16): blocker; GuideToPharmacology
- KCNK5 (potassium two pore domain channel subfamily K member 5): blocker; GuideToPharmacology
- KCNT1 (potassium sodium-activated channel subfamily T member 1): blocker; GuideToPharmacology
- KCNU1 (potassium calcium-activated channel subfamily U member 1): blocker; GuideToPharmacology
- SCN5A (sodium voltage-gated channel alpha subunit 5): PharmGKB, TEND, TdgClinicalTrial
- SLC29A4 (solute carrier family 29 member 4): inhibitor; GuideToPharmacology
